Organism: Mus musculus
Source: Gene Ontology annotations
Aspect: molecular function
Evidence codes: IEA electronic annotation; ISO sequence orthology; ISS sequence or structural similarity

Genes annotated directly (4):
- Flvcr1 (feline leukemia virus subgroup C cellular receptor 1): enables, ISS; IEA; ISO
- Slc44a2 (solute carrier family 44, member 2): enables, ISS; IEA; ISO
- Slc44a1 (solute carrier family 44, member 1): enables, ISS; ISO
- Flvcr2 (feline leukemia virus subgroup C cellular receptor 2): enables, ISS; IEA; ISO

GO term: ethanolamine transmembrane transporter activity
Enables the transfer of ethanolamine from one side of a membrane to the other. Ethanolamine (2-aminoethanol, monoethanolamine) is an amino alcohol that occurs widely in living organisms as a constituent of certain types of phospholipids, such as phosphatidylethanolamine.
Identifier: GO:0034228
Synonyms: 2-aminoethanol transmembrane transporter activity; ethanolamine permease activity; monoethanolamine transmembrane transporter activity
Parent terms: is a amine transmembrane transporter activity; is a alcohol transmembrane transporter activity
